Organism: Homo sapiens
Source: Enrichr library ARCHS4 TFs Coexp
Set type: genes whose expression correlates most with the named gene across public RNA-seq samples
Resource: http://amp.pharm.mssm.edu/archs4

Genes (299):
ABCD1, ABHD17A, ABTB1, AC018755.18, ACTL10, ADAM8, ADAP1, ADCK5, ADCY7, ADGRE5, AIP, AMDHD2, ANKRD13D, ANO9, AOAH, AP5B1, AP5Z1, APOBEC3A, ARAP1, ARFRP1, ARHGAP27, ARHGAP30, ARHGAP4, ARHGAP45, ARHGAP9,
ARHGEF1, ARRB2, ARRDC1, ARSA, ATG16L2, ATP2A3, BATF2, BCL3, C11orf96, C19orf38, C3AR1, C5AR1, CAPN15, CASP1, CCDC88B, CCR1, CCR5, CD4, CEBPB, CEBPD, CFP, CIMAP1B, CLDN3, CLIC3, CLN3,
COL9A3, CORO1A, CORO1B, CORO7, CSF2RB, CSK, CTD-2192J16.22, CTDSP1, CTSS, CYBA, CYBC1, CYP2D8P, CYTH4, DEF6, DGKQ, DGKZ, DOK3, DPEP1, DPP7, DRD5P2, DUX4L18, EEF1D, EFHD2, EHBP1L1, ELMO3,
EMILIN2, EML3, ENGASE, ENPP4, EPPK1, FBRS, FBRSL1, FBXL6, FCGR3A, FCGRT, FGD3, FGR, FMNL1, GAK, GBP2, GIMAP1-GIMAP5, GIMAP8, GMIP, GNAI2, GNB2, GPSM3, GRINA, GRK2, GRN, GSDMD,
HCK, HCLS1, HDAC10, HELZ2, HK3, HLA-A, HLA-B, HLA-C, HLA-E, HLX, ICAM3, IFI30, IKBKG, IL10RA, IL17RA, IRF1, IRF5, IRF7, IRF9, ISG20, ITGAX, ITGB2, KCNQ1, KLF16, LAPTM5,
LCP2, LFNG, LGALS9, LILRA1, LILRA6, LILRB1, LILRB2, LILRB3, LILRB4, LITAF, LLGL2, LOC440461, LRCH4, LRG1, LRP10, LRRC25, LSP1, LST1, LUC7L3, MAN2B1, MAP3K11, MAT2A, MCRIP2, METRNL, MGAT1,
MGRN1, MTCO1P28, MX2, MYD88, MYH14, MYO1F, MYO1G, NADK, NBEAL2, NCF1, NCF1B, NCF1C, NCF2, NCF4, NFAM1, NHERF1, NINJ1, NOD2, NOXO1, NPEPL1, OGFR, OSBPL7, OSCAR, PARP10, PARP12,
PARVG, PFKL, PIK3R5, PILRA, PIM3, PKNOX2, PLBD1, PLCB2, PLEKHO2, PML, PPM1M, PPP1R12C, PREX1, PRKCD, PRR5L, PSD4, PSTPIP1, PWWP2B, R3HDM4, RAB43, RAC2, RARA, RASAL3, RASGRP2, RBL1,
REPS2, RGL2, RGS19, RHBDF2, RHOG, RIPK3, RNASET2, RNF166, RNF19B, RNPEPL1, RP11-1094M14.8, RP11-192H23.4, RP11-274B21.12, RP11-368M16.6, RP11-402P6.13, RP11-794P6.2, RPS6KA1, RTEL1-TNFRSF6B, RTP4, RXRA, SACK1H, SAP25, SBNO2, SECTM1, SEMA4A,
SH3BP1, SH3BP2, SHFL, SHKBP1, SIGLEC1, SIGLEC14, SIGLEC9, SIPA1, SIRPB2, SLC12A9, SLC15A3, SLC25A43, SLC38A9, SLC43A2, SLC9A3P3, SMARCD2, SPI1, SQOR, SSH3, STARD10, STAT6, STX11, STXBP2, SYTL1, TAP1,
TBC1D10C, TCIRG1, TCP10L2, TET2, TGFB1, THEMIS2, TLR2, TMC6, TMEM238, TMEM259, TNFAIP2, TNFRSF14, TNFRSF1A, TNFRSF1B, TNFSF12, TNFSF13, TNRC18, TRABD, TRADD, TRAPPC14, TRBV7-5, TRBV7-6, TRIM56, TSC22D4, TYK2,
TYMP, TYROBP, UNC13D, UNC93B1, VASP, VSIR, WAS, XXBAC-BCX360G3.2, XXBAC-BPG541D20.6, XXBAC-BPG554J19.2, YBX1P4, YPEL3, ZAP70, ZBTB22, ZBTB42, ZBTB7B, ZC3H3, ZFHX3, ZNF276, ZNF316, ZNF710, ZNF782, ZNF787, ZNRF2

Set: ASCL2 human tf ARCHS4 coexpression
